# purine ribonucleoside salvage (GO:0006166)

Organism: Mus musculus
Source: miEAA, GO Annotations indirect mature

microRNAs (3):
mmu-miR-19b-3p, mmu-miR-24-3p, mmu-miR-301b-3p
